Gene set: trigeminal neuralgia
Species: Homo sapiens
Database: Harmonizome dataset DISEASES Text-mining Gene-Disease Association Evidence Scores
Description: OMIM mapping confirmed by DO. [LS]. (Human Disease Ontology, DOID_12098)
Set type: disease
Association: gene-disease associations from automated text-mining of biomedical literature
Measurement: association by text-mining

Genes (78):
- MBD1 (methyl-CpG binding domain protein 1)
- BNIPL (BCL2 interacting protein like)
- CRLF1 (cytokine receptor like factor 1)
- JMJD6 (jumonji domain containing 6, arginine demethylase and lysine hydroxylase)
- PGRMC1 (progesterone receptor membrane component 1)
- IFT122 (intraflagellar transport 122)
- TAC1 (tachykinin precursor 1)
- CALCA (calcitonin related polypeptide alpha)
- PCLO (piccolo presynaptic cytomatrix protein)
- GABBR1 (gamma-aminobutyric acid type B receptor subunit 1)
- CYREN (cell cycle regulator of NHEJ)
- PDE9A (phosphodiesterase 9A)
- NPS (neuropeptide S)
- CADM1 (cell adhesion molecule 1)
- POMC (proopiomelanocortin)
- PDE11A (phosphodiesterase 11A)
- EIF4G2 (eukaryotic translation initiation factor 4 gamma 2)
- TRPV1 (transient receptor potential cation channel subfamily V member 1)
- GPHN (gephyrin)
- PSMB4 (proteasome 20S subunit beta 4)
- CHAD (chondroadherin)
- ATF3 (activating transcription factor 3)
- PDE10A (phosphodiesterase 10A)
- TNNT1 (troponin T1, slow skeletal type)
- SATB2 (SATB homeobox 2)
- RHOA (ras homolog family member A)
- HVCN1 (hydrogen voltage gated channel 1)
- MSTN (myostatin)
- LONP1 (lon peptidase 1, mitochondrial)
- PTH1R (parathyroid hormone 1 receptor)
- EHF (ETS homologous factor)
- CD3D (CD3 delta subunit of T-cell receptor complex)
- ACOT13 (acyl-CoA thioesterase 13)
- VIPR1 (vasoactive intestinal peptide receptor 1)
- LRP5 (LDL receptor related protein 5)
- RBFOX3 (RNA binding fox-1 homolog 3)
- MRI1 (methylthioribose-1-phosphate isomerase 1)
- PTGDS (prostaglandin D2 synthase)
- BMP4 (bone morphogenetic protein 4)
- FOS (Fos proto-oncogene, AP-1 transcription factor subunit)
- POLI (DNA polymerase iota)
- TSKU (tsukushi, small leucine rich proteoglycan)
- NOVA2 (NOVA alternative splicing regulator 2)
- SETD1A (SET domain containing 1A, histone lysine methyltransferase)
- BMP2 (bone morphogenetic protein 2)
- SCNN1G (sodium channel epithelial 1 subunit gamma)
- GFAP (glial fibrillary acidic protein)
- WIPF2 (WAS/WASL interacting protein family member 2)
- IFNB1 (interferon beta 1)
- SLITRK1 (SLIT and NTRK like family member 1)
- MAPK14 (mitogen-activated protein kinase 14)
- SLC6A2 (solute carrier family 6 member 2)
- CNR1 (cannabinoid receptor 1)
- PORCN (porcupine O-acyltransferase)
- GYPC (glycophorin C (Gerbich blood group))
- FKBP4 (FKBP prolyl isomerase 4)
- IGLV2-8 (immunoglobulin lambda variable 2-8)
- PENK (proenkephalin)
- RBPJ (recombination signal binding protein for immunoglobulin kappa J region)
- NES (nestin)
- TCHH (trichohyalin)
- PTN (pleiotrophin)
- LUM (lumican)
- TTN (titin)
- KNG1 (kininogen 1)
- CD82 (CD82 molecule)
- SDF4 (stromal cell derived factor 4)
- CA1 (carbonic anhydrase 1)
- WDFY2 (WD repeat and FYVE domain containing 2)
- ATG5 (autophagy related 5)
- TACR1 (tachykinin receptor 1)
- SCN10A (sodium voltage-gated channel alpha subunit 10)
- NOTCH1 (notch receptor 1)
- LEP (leptin)
- HTR1A (5-hydroxytryptamine receptor 1A)
- TNS1 (tensin 1)
- GRIN2B (glutamate ionotropic receptor NMDA type subunit 2B)
- SST (somatostatin)
